# KMT2D (lysine methyltransferase 2D)

Organism: Homo sapiens
Source: ChIP-Atlas target genes
Method: ChIP-seq peaks within 1 kb of the transcription start site, averaged over public experiments; at most 1,000 genes are listed

Genes ranked by mean peak score (1000):
FAM53C, CDC25C, PDXDC1, SLC35E2B, FOS, IQCH, AAGAB, CENPN, PRKCI, POLG, ANKRD13A, BZW2, ANKMY2, PTDSS1, MTERF3, DOHH, ATG101, FUS, PFDN4, SLC35E2A, FAF2, MTRNR2L8, TIGD5, EEF1D, ZNF219,
OXR1, PPP1R13L, POLR1G, CDCA7L, CDKL3, UBE2B, EED, OGA, NDUFB1, CPSF2, KMT2A, UFD1, CDC45, FLCN, UROS, BCCIP, ULK4, UQCRH, LRRC41, LRPPRC, HYAL2, MTRNR2L2, UFSP2, CFAP77, MYL12B,
PAXIP1, NOL8, CENPP, CDON, MYL12A, POR, STK35, TARDBP, SELENOW, FBXO33, YY1AP1, DAP3, TSPAN4, RPN2, MROH8, TCP11L2, EIF3B, UTP18, MBTD1, CFAP221, MRPS11, MRPL46, C21orf91, TBC1D17, AKT1S1,
TMEM260, PTCD3, POLR1A, ATP8A1, PARK7, ZNF76, CDIPT, PNN, NOCT, C1orf174, PHRF1, RNASEK, POLR2L, PIK3R3, CNOT6, GPR108, NR6A1, RHBDD3, EWSR1, DNAAF3, ZNF335, ZFAND3, PPIB, ASH1L, CXXC1,
DGAT2, LEMD2, HDAC2, MOCS3, DPM1, GET3, SMC3, SIRT4, PPP5D1P, CALM3, MYO9B, HAUS8, PRKDC, MCM4, PSIP1, AKIRIN1, SREK1IP1, CWC27, COMMD6, TP53, ATG16L2, GNB2, PMVK, DEAF1, ATF7-NPFF,
ATF7, NPAS4, UQCRC2, HHIPL1, CCDC85C, CENPE, TSN, WASF2, SRI, SS18, FRAT1, UCHL3, USP15, TRAPPC3, FAM227A, CBY1, S100A2, DISP3, MAPKAPK5, FKBP3, LANCL2, ALDH4A1, TST, MPST, SNAP29,
PI4KA, TMEM80, INAVA, SS18L1, PSMA7, MTCH1, IFT52, LSG1, TAF15, TADA3, ARPC4-TTLL3, ARPC4, CCDC124, SOD2, BCL6, PPM1L, BZW1, SPATA17, GPATCH2, PKNOX1, GALNT10, FEM1A, CCDC174, KCNAB2, AFF1,
FRAT2, DPP9, BRAT1, YAP1, SDE2, POLR3F, DZANK1, MIA2, SEPTIN9, LSR, PRDM10, PRDX2, SYVN1, NDUFS3, KBTBD4, PDE4C, FAM156A, PRMT1, CSTB, DNMT1, TFPT, PRPF31, RALY, FRMD6, GNAS,
CD164, WRAP53, ACIN1, SSNA1, ANAPC2, SSBP2, METTL3, RAB28, C14orf119, PRPF40A, RPL22, ZDHHC5, CHMP3, PRR19, PAFAH1B3, DOT1L, RNF103-CHMP3, RMND5A, SUPV3L1, TACC1, FAM110A, TRIB3, TTLL7, TRIAP1, MTA2,
MARK2, SCNM1, LYSMD1, SASH1, MRPL44, NDUFS7, DUT, SFSWAP, ASAH1, RBM42, CCDC59, MAT2A, SRXN1, COPS5, RITA1, DDX54, MAP7D1, RAB7A, CDC27, GSK3B, CWC25, CUL2, TBL3, RPL19, ERCC1,
MTF2, MLST8, VIRMA, C1QTNF6, CDK16, ATP6V0C, WASF1, CDC40, U2AF2, TPBG, NDST2, ARL6IP6, BOD1, CSNK2A1, KAT6A, RFX1, SLX4IP, SKI, RBBP5, UIMC1, SRSF11, RNFT1, LRRC40, CELSR3, EPHB2,
ZFP14, ZFP37, GSN, POLR1B, ZNF484, PRKCSH, ODAD3, SLMAP, MAOA, TJP2, USP31, STX18, EIF2D, NOC4L, DDX51, SDCBP2, GSTO2, ZDHHC2, ZNF350, RAVER1, MGRN1, SUPT7L, SLC4A1AP, DUS2, DDX28,
MRM3, GLOD4, WDR74, MTMR14, SF3B5, STRIP1, PIK3R2, TOX4, RAB2B, UBQLN1, WASL, IPO11, EFTUD2, DNAAF19, UBE3B, C1orf159, TBL1X, PUS10, CNOT10, KMT5B, SMARCD2, MED23, UQCC4, PES1, RPS7,
ZBTB40, MIA3, CCT5, ATPSCKMT, PIP4K2B, RCOR3, WDPCP, MDH1, CDK5RAP2, MRPS31, BRWD1, DMWD, TMEM242, HAP1, YJU2B, SZRD1, HSPE1-MOB4, HSPE1, HSPD1, SLBP, VPS35L, PEX13, EEF1A1, ANKRD17, AIP,
CHMP4B, HNRNPD, NOLC1, UCKL1, TMEM208, FBXL9P, WDR54, C2orf81, MBLAC1, DDX23, NUF2, TRIB1, UNC13D, PSMD3, AKT2, ISG20, MRPS24, PTBP1, MRPS23, PEX39, LTBP4, ZNF524, FIZ1, RPTOR, ZBTB4,
POLR2A, LIN54, KCTD5, FAF1, RABEP2, CEP63, ANAPC13, COPS7B, TBC1D22A, OAZ3, MRPL9, CECR2, RPL28, PPWD1, CENPK, ABT1, PRKAG2, BRSK2, DNAJC11, PEX3, ADAT2, PTOV1, MAGOHB, IDH3B, TACO1,
DBP, SLC35B1, ABI2, CLTC, VEZF1, XKR7, MRPS15, ZNF497, SNX12, TP53RK, TRMT61B, GBA1, ERCC4, CHKB, PRR14, SPNS1, COPS4, TPGS1, PPIL4, GSPT1, EIF1AD, BANF1, UBA1, POLR2J3, RBFOX2,
SETD5, PKIA, MTBP, MRPL13, RWDD1, JCHAIN, CACTIN, U2SURP, MRTO4, EMC1, ZNHIT2, NELFA, PRKAB2, CHD1L, MADD, MICOS13, HSD11B1L, PRR3, GNL1, NDUFB3, HYCC2, SSBP1, THAP4, ATG4B, CYTH2,
ROCK2, PPFIA3, C19orf73, AVPI1, CLCF1, ITGB3BP, EFCAB7, NME1-NME2, NME1, SMG7, RTF2, BANP, PEMT, CD55, UQCRQ, SMARCAL1, PTCD2, MRPS27, GDF9, FOXN2, VPS50, HEPACAM2, PYGO2, LOC101928120, TRMT2A,
RANBP1, COPS8, CTU1, MAP2K3, UNK, MC1R, AP2S1, JUND, DYNC2I1, TIMM21, SAP30BP, RECQL5, FBXO15, ZBTB38, PRCC, CHURC1-FNTB, CHURC1, SIGMAR1, UBE2A, HDAC1, NIBAN2, PHLDB2, EIF4G3, TMEM238, CRADD,
SNRPD3, GUCD1, ARGLU1, NFKBIA, RPL27, AURKAIP1, TNFAIP1, IFT20, REXO1, CALR3, C19orf44, DUS4L-BCAP29, DUS4L, COG5, FBXL14, NUDCD1, GPR173, ADPGK, MRPL10, LRRC46, RTTN, ITGB1, RBBP6, NUP214, ZMPSTE24,
BRPF1, USP30, OXNAD1, DPH3, IFRD2, CDK11A, RPL35, ARPC5L, RAD51AP1, FERRY3, CDS1, LARS2, ZNF165, SF3A3, RNF19A, DCAKD, ASPSCR1, TET3, TBCK, AIMP1, SSU72, DRAP1, C11orf68, PPP1R21, ABHD16A,
TIMM22, GTF2H3, EIF2B1, TSNAXIP1, RANBP10, LYRM1, UQCC6, COX16, LUC7L2, GATB, ZDHHC6, VTI1A, DNAJC28, ZNF576, IRGQ, NEBL, RMND1, DCPH1, PHF5A, ACO2, PROSER1, NHLRC3, MRPL21, KAT7, IGHMBP2,
MRPS16, DEDD, SPTLC1, XPO6, WDR53, SPHK2, FBXO45, CALCOCO1, FMC1-LUC7L2, FMC1, ZBTB45, MRPL24, CCAR2, ZNF2, ZCCHC4, ITFG2, DUSP6, SKIC2, NELFE, WASHC2C, SLC44A2, GIPC1, CCNI, AP1G1, TIMM9,
KIAA0586, VMA12, POLDIP2, NVL, TOR1A, COMT, ARAF, SYT5, STAT3, TSR3, GNPTG, RPS26, CDK12, DDX5, PRRT1, PPT2, PNPLA6, ZNF830, RMND5B, CCT6B, MORF4L1, TSLIG2, CDK11B, DNAJC14, RBBP8NL,
POLE3, C9orf43, ANGEL1, RXRA, PRCP, DDIAS, DCUN1D3, RFX2, MFN2, RACK1, TMEM115, DDX59, TATDN3, NSL1, ZGPAT, ARFRP1, DCP1A, CRBN, LARP1, SPATA12, DYRK1A, DCAF10, DYNLT2, ERMARD, HEXIM1,
SMG5, NSFL1C, L1CAM, KRT80, FRA10AC1, STK32C, TMEM222, MAP3K7, LMNA, FAM149B1, ECD, FBXW7, STAT1, PAK1IP1, C6orf52, TAGLN2, STK17A, DIAPH1, PHF12, SELENOH, RABEP1, SMN2, SMN1, UBE2O, DYNC2H1,
AANAT, ZMAT2, SLC39A3, LRRC27, INO80, GLRA1, ALG10, IGSF9, DYNC2I2, PSMB6, MLEC, SKIL, ZNF143, PLEC, ZC3H3, DDX41, PLXNA3, PRPF19, PIN1, ING4, FCHSD2, STX16, NCBP2AS2, NCBP2, COQ8B,
BTRC, XPNPEP3, ST13, MAST4, SNRPC, FAM20B, CWF19L1, KCTD2, ATP5PD, ZNF408, ARHGAP1, RAD52, SF3B6, FAM228B, TSEN34, MRPL48, MORN2, DHX57, MBOAT7, ZC3H4, RIN1, BFSP1, NKIRAS1, MRPS7, GGA3,
XAB2, COA8, BAG5, AXL, NFE2L2, GRIPAP1, NUP54, GTF2H4, RBSN, FBXL19, PPP6R1, MAGOH, SNRPF, ISY1-RAB43, ISY1, TOMM22, TOR1AIP1, ANKRD12, POMZP3, ZNF649, HEBP2, PNKD, MZF1, LAMP1, NQO1,
NAT10, HRH1, RRAS, GALK2, COPS2, LINS1, CMTR1, ASB7, PAFAH2, KIF15, KIAA1143, SERTAD3, PGS1, ACOX3, NFX1, WASHC2A, PTP4A2, MEF2C, TMEM101, TMEM181, PTP4A1, ZFPL1, CDCA5, EIF3D, NSA2,
GFM2, PKN2, SMG8, DNAJB12, NUP155, TMEM9, PHB2, TAF8, FAM227B, DTWD1, RPL18, ABLIM1, SRPK2, TRMT44, PNO1, SIRT6, ANKRD24, WAC, SYS1, NOP53, GDAP1, TRIP4, ATR, ZNF768, LMAN2,
ZCCHC3, P2RX6, NR4A1, CLPB, RPL6, PTPN11, THUMPD1, SYPL1, KLHL18, KIF9, EIF3F, ZNF384, VPS33A, STOML2, GPR137, IFT140, CFAP410, UPF2, YJU2, GPN3, FAM216A, QRICH1, HACD2, GCDH, SLC25A53,
ABCF2, TTI1, RPRD1B, SIK1B, SIK1, ZGRF1, LARP7, ZNF341, RPS6KB2, COMMD1, GMFB, NCAPH2, LMF2, VGLL4, CASKIN2, TSFM, TRIM37, NUP107, COX7A2L, CFAP144, CHCHD3, NMNAT1, LZIC, SLC24A1, INTS14,
XRN1, SREBF2, PRDX1, OVCA2, RBM48, PEX1, TIMM23, DSTYK, GOLGA3, FAM156B, PTCH1, PSMB5, MEMO1, RPL13A, ZNF615, KLHDC10, RAD54L2, DNAJC30, BUD23, DRC8, KDM3A, TMEM167B, H4C15, H4C14, PUM3,
PAXBP1, EMC8, COX4I1, CFAP74, ZNF688, STK40, HSPA9, ZNF444, HMGB1, YWHAE, ECH1, FOSL2, CEP164, PREPL, CAMKMT, BNIP1, FUZ, ERCC5, NOP16, HIGD2A, ANK1, TOR2A, NUP85, TCF3, RPLP2,
SCAMP5, MRPL45, SIK3, PRPSAP1, GON4L, CPE, NR1H3, ACP2, ATRNL1, ZNF585A, ELP3, INTS12, GSTCD, C19orf53, UTP3, TRMT1, TSLIG3B, BRIX1, DPP8, NMT1, RAC1, MRPS14, SLC7A5, LNPEP, SEZ6L2,
ASPHD1, CTNNA1, TSSC4, HTR5A, PSMD1, TSC1, GFI1B, FAM204A, NDUFA10, PSMA1, ID1, RSPH14, SETD1A, HTRA2, RRM1, NECTIN3, LENG1, NDUFA9, COPS7A, AKAP3, NDUFA2, IK, USP32, CXADR, MMACHC,
CCDC163, USP9X, PIH1D2, NKAPD1, HNRNPA2B1, CBX3, NDUFS1, EEF1B2, RGPD2, RGPD1, ZER1, TXNDC17, RNF224, KIAA0753, BHLHE40, ZC3H18, PHB1, CCT4, UBC, ARFGAP2, YARS1, S100PBP, PICALM, POFUT2, ZNF212,
TMEM186, PMM2, FANCD2, HBS1L, ZNF268, ZNF614, ICE1, RTN4, PDCD6IP, PEF1, GHITM, DCLRE1B, AP4B1, EXOSC9, THAP1, PIKFYVE, VWA7, SLC35E1, ARL8B, TBC1D14, SNAP25, SLC33A1, H4C11, RPS16, HES1
